Pax6 (paired box 6)
Mus musculus, TransmiR v3, ChIP-seq

Level 1: binding at a predicted promoter (70):
mmu-mir-3086, mmu-mir-8104, mmu-mir-3083b, mmu-mir-12187, mmu-mir-1945, mmu-mir-1932, mmu-mir-7666, mmu-mir-3473c, mmu-mir-12186, mmu-mir-3089, mmu-mir-12188, mmu-mir-505, mmu-mir-23b, mmu-mir-6987, mmu-mir-12192, mmu-mir-383, mmu-mir-1962, mmu-mir-7227, mmu-mir-7085, mmu-mir-12180, mmu-mir-7038, mmu-mir-24-1, mmu-mir-1970b, mmu-mir-7091, mmu-mir-12197,
mmu-mir-5119, mmu-mir-6926, mmu-mir-7671, mmu-mir-3079, mmu-mir-7673, mmu-mir-5104b, mmu-mir-1956, mmu-mir-6896, mmu-mir-546, mmu-mir-138-2, mmu-mir-27b, mmu-mir-5627, mmu-mir-6930, mmu-mir-26a-2, mmu-mir-12191, mmu-mir-5620, mmu-mir-26b, mmu-mir-149, mmu-mir-12205, mmu-mir-3062, mmu-mir-713, mmu-mir-5126, mmu-mir-5615-2, mmu-mir-688, mmu-mir-7031,
mmu-mir-12178, mmu-mir-7012, mmu-mir-6347, mmu-mir-695, mmu-mir-5623, mmu-mir-6955, mmu-mir-5106, mmu-mir-1893, mmu-mir-6977, mmu-mir-12185, mmu-mir-5136, mmu-mir-5124a, mmu-mir-31, mmu-mir-5615-1, mmu-mir-7053, mmu-let-7i, mmu-mir-101c, mmu-mir-7060, mmu-mir-8105, mmu-mir-103-1

Level 2: binding at a promoter supported by high-throughput data (253):
mmu-let-7a-1, mmu-let-7d, mmu-let-7e, mmu-let-7f-1, mmu-let-7f-2, mmu-mir-101b, mmu-mir-103-2, mmu-mir-107, mmu-mir-1192, mmu-mir-125a, mmu-mir-129-1, mmu-mir-1291, mmu-mir-1306, mmu-mir-146a, mmu-mir-148b, mmu-mir-151, mmu-mir-155, mmu-mir-15b, mmu-mir-16-2, mmu-mir-181a-1, mmu-mir-181a-2, mmu-mir-181b-1, mmu-mir-181b-2, mmu-mir-1839, mmu-mir-1843b,
mmu-mir-186, mmu-mir-1892, mmu-mir-1894, mmu-mir-1895, mmu-mir-1898, mmu-mir-191, mmu-mir-1929, mmu-mir-1933, mmu-mir-1934, mmu-mir-1938, mmu-mir-1942, mmu-mir-1943, mmu-mir-1947, mmu-mir-1948, mmu-mir-1949, mmu-mir-1950, mmu-mir-1957a, mmu-mir-1960, mmu-mir-1981, mmu-mir-1982, mmu-mir-207, mmu-mir-218-1, mmu-mir-219b, mmu-mir-21a, mmu-mir-22,
mmu-mir-224, mmu-mir-29b-2, mmu-mir-29c, mmu-mir-301a, mmu-mir-3057, mmu-mir-3064, mmu-mir-3066, mmu-mir-3068, mmu-mir-3075, mmu-mir-3076, mmu-mir-3077, mmu-mir-3082, mmu-mir-3084-1, mmu-mir-3084-2, mmu-mir-3091, mmu-mir-3094, mmu-mir-3098, mmu-mir-30c-1, mmu-mir-30e, mmu-mir-3113, mmu-mir-32, mmu-mir-320, mmu-mir-33, mmu-mir-339, mmu-mir-3473d,
mmu-mir-3473e, mmu-mir-3473g, mmu-mir-3474, mmu-mir-3535, mmu-mir-3569, mmu-mir-3572, mmu-mir-3618, mmu-mir-3620, mmu-mir-375, mmu-mir-423, mmu-mir-425, mmu-mir-452, mmu-mir-491, mmu-mir-5046, mmu-mir-5113, mmu-mir-5114, mmu-mir-5121, mmu-mir-5122, mmu-mir-5123, mmu-mir-5131, mmu-mir-5133, mmu-mir-5134, mmu-mir-5619, mmu-mir-5622, mmu-mir-5624,
mmu-mir-5625, mmu-mir-598, mmu-mir-615, mmu-mir-6345, mmu-mir-6371, mmu-mir-6374, mmu-mir-6391, mmu-mir-6392, mmu-mir-6399, mmu-mir-6400, mmu-mir-6402, mmu-mir-6407, mmu-mir-6418, mmu-mir-6516, mmu-mir-664, mmu-mir-671, mmu-mir-677, mmu-mir-678, mmu-mir-686, mmu-mir-6897, mmu-mir-6899, mmu-mir-6900, mmu-mir-6901, mmu-mir-6902, mmu-mir-6904,
mmu-mir-6905, mmu-mir-6908, mmu-mir-6909, mmu-mir-691, mmu-mir-6910, mmu-mir-6912, mmu-mir-6916, mmu-mir-692-1, mmu-mir-6921, mmu-mir-6922, mmu-mir-6925, mmu-mir-6928, mmu-mir-693, mmu-mir-6931, mmu-mir-6934, mmu-mir-6935, mmu-mir-6942, mmu-mir-6945, mmu-mir-6946, mmu-mir-6947, mmu-mir-6948, mmu-mir-6951, mmu-mir-6953, mmu-mir-6954, mmu-mir-6956,
mmu-mir-6958, mmu-mir-6959, mmu-mir-6960, mmu-mir-6963, mmu-mir-6964, mmu-mir-6965, mmu-mir-6967-1, mmu-mir-6967-2, mmu-mir-6970, mmu-mir-6971, mmu-mir-6975, mmu-mir-6976, mmu-mir-6979, mmu-mir-6984, mmu-mir-6986, mmu-mir-6988, mmu-mir-6992, mmu-mir-6994, mmu-mir-6996, mmu-mir-6997, mmu-mir-6998, mmu-mir-7002, mmu-mir-7003, mmu-mir-7005, mmu-mir-7009,
mmu-mir-701, mmu-mir-7013, mmu-mir-7014, mmu-mir-702, mmu-mir-7020, mmu-mir-7021, mmu-mir-7024, mmu-mir-7026, mmu-mir-7030, mmu-mir-7034, mmu-mir-7036a, mmu-mir-7036b, mmu-mir-704, mmu-mir-7045, mmu-mir-7046, mmu-mir-7051, mmu-mir-7052, mmu-mir-706, mmu-mir-7061, mmu-mir-7064, mmu-mir-7067, mmu-mir-7068, mmu-mir-7069, mmu-mir-7071, mmu-mir-7073,
mmu-mir-7074, mmu-mir-7079, mmu-mir-7082, mmu-mir-7084, mmu-mir-7089, mmu-mir-709, mmu-mir-7090, mmu-mir-7092, mmu-mir-711, mmu-mir-7115, mmu-mir-7116, mmu-mir-7118, mmu-mir-719, mmu-mir-7212, mmu-mir-7213, mmu-mir-7219, mmu-mir-7225, mmu-mir-7238, mmu-mir-744, mmu-mir-7578, mmu-mir-761, mmu-mir-7646, mmu-mir-7647, mmu-mir-7648, mmu-mir-7650,
mmu-mir-7652, mmu-mir-7654, mmu-mir-7655, mmu-mir-7661, mmu-mir-7662, mmu-mir-7663, mmu-mir-7664, mmu-mir-7665, mmu-mir-7667, mmu-mir-7670, mmu-mir-7672, mmu-mir-7674, mmu-mir-7675, mmu-mir-7677, mmu-mir-7682, mmu-mir-7a-1, mmu-mir-8093, mmu-mir-8094, mmu-mir-8097, mmu-mir-8106, mmu-mir-8114, mmu-mir-872, mmu-mir-877, mmu-mir-9-2, mmu-mir-92b,
mmu-mir-9769, mmu-mir-98, mmu-mir-99b
